Autosomal Recessive Woolly Hair
Homo sapiens, Rat Genome Database disease ontology annotations

Identifier: DOID:9001083
Parent terms: is a autosomal recessive disease; is a familial woolly hair syndrome
Child terms with annotated genes: autosomal recessive woolly hair 3 (1)
Evidence codes: EXP inferred from experiment; IAGP association of genotype and phenotype

Genes annotated directly (1):
- KRT25 (keratin 25): EXP from CTD; IAGP from ClinVar PMID:26160856
